Organism: Drosophila melanogaster
Source: FlyEnrichr library GO Biological Process GeneRIF
Set type: genes linked to the term through PubMed papers that mention both

Genes (9):
Acf, asf1, brm, Chd1, Hira, His2Av, Nap1, nej, YL-1

Gene list: nucleosome assembly (GO:0006334)
